# TP53

Organism: Homo sapiens
Source: Harmonizome dataset Hub Proteins Protein-Protein Interactions
Set type: hub protein
Association: protein-hub protein associations from aggregated protein-protein interaction data
Measurement: association by data aggregation

tumor protein p53. This gene encodes a tumor suppressor protein containing transcriptional activation, DNA binding, and oligomerization domains. The encoded protein responds to diverse cellular stresses to regulate expression of target genes, thereby inducing cell cycle arrest, apoptosis, senescence, DNA repair, or changes in metabolism. Mutations in this gene are associated with a variety of human cancers, including hereditary cancers such as Li-Fraumeni syndrome. Alternative splicing of this gene and the use of alternate promoters result in multiple transcript variants and isoforms. Additional isoforms have also been shown to result from the use of alternate translation initiation codons (PMIDs: 12032546, 20937277). [provided by RefSeq, Feb 2013] (NCBI Entrez Gene Database, 7157)

Genes (478):
ABL1, ACTA1, ADH5, AGBL2, AGO1, AGO2, AIMP2, ALK, ANK2, ANKRD2, ANTKMT, ANXA3, APEX1, APOH, APTX, AR, ARID3A, ARIH2, ARL3, ASF1A, ASPM, ATF3, ATM, ATR, AURKA,
AURKB, BABAM2, BACH1, BAG1, BAK1, BANP, BARD1, BAX, BCKDHB, BCL2, BCL2L1, BCR, BHLHE40, BLM, BMP1, BMX, BRCA1, BRCA2, BRCC3, BRD8, BRF1, BTBD2, BTG2, BTK, CA11,
CABLES1, CABLES2, CAPN1, CARM1, CCAR1, CCDC106, CCL18, CCNA2, CCNG1, CCNH, CCT5, CD40LG, CDC14A, CDC14B, CDC25C, CDC42, CDK1, CDK2, CDK5, CDK7, CDK9, CDKN1A, CDKN2A, CDKN2C, CEBPZ,
CFLAR, CHD3, CHD8, CHEK1, CHEK2, CHUK, COP1, COPS2, COPS3, COPS4, COPS5, COPS6, COPS7A, COPS8, COX17, CR2, CREB1, CREBBP, CSE1L, CSNK1A1, CSNK1A1L, CSNK1D, CSNK1E, CSNK1G1, CSNK1G2,
CSNK1G3, CSNK2A1, CSNK2A2, CSNK2B, CTBP1, CUL7, CUL9, DAB2IP, DAPK1, DAPK3, DAXX, DDX5, DHCR24, DHFR, DLEU1, DNAJB6, DNMT1, DPH1, DUSP26, DVL2, DYNC1I1, DYRK1A, DYRK2, E2F1, E4F1,
EEF2, EFEMP2, EGR1, EIF2AK2, EIF2S2, ELL, ELN, EP300, EPHA3, ERCC2, ERCC3, ERCC6, ERH, ESR1, ETHE1, ETS1, FBXO11, FKBP3, FXYD6, GADD45A, GATB, GNL3, GPS1, GPS2, GRK5,
GSK3A, GSK3B, GSTM4, GTF2H1, GTPBP4, GUSBP1, H2AX, HABP4, HDAC1, HDAC2, HDAC3, HECW2, HIF1A, HIPK1, HIPK2, HIPK3, HMGB1, HMGB2, HNF4A, HNRNPUL1, HSP90AA1, HSP90AB1, HSPA1A, HSPA1B, HSPA1L,
HSPA4, HSPA5, HSPA8, HSPA9, HSPB1, HTT, HUWE1, IFI16, IFRD1, IGF2BP1, IKBKB, ING1, ING2, ING4, ING5, IRF9, ITCH, JMY, KANSL1, KAT2A, KAT2B, KAT5, KAT6A, KAT7, KAT8,
KDM1A, KIAA0087, KLF4, KLF6, KMT2A, KMT2E, KPNA2, KPNB1, LAMA4, LINC01194, LOC613037, LRPPRC, MAD2L1BP, MAFK, MAGEA2, MAGEB18, MAP1B, MAPK1, MAPK10, MAPK11, MAPK12, MAPK13, MAPK14, MAPK3, MAPK8,
MAPK9, MAPKAPK2, MAPKAPK5, MDC1, MDM2, MDM4, MED1, MED17, MEN1, MIF, MNAT1, MNDA, MPHOSPH6, MSH2, MSX1, MT1A, MTA1, MTA2, MTHFSD, MTOR, MYL9, NAP1L1, NCOA2, NCOR1, NDN,
NEDD8, NFKB2, NFKBIA, NFKBIB, NFYA, NFYB, NMT1, NMT2, NPM1, NPRL3, NQO1, NQO2, NR3C1, NR4A1, NTRK1, NUCLEOLIN, NUMB, OTUD5, PADI4, PAFAH1B3, PAGR1, PARP1, PBK, PCDHA4, PHB1,
PHF1, PIAS1, PIAS2, PIAS4, PIN1, PIWIL1, PLAGL1, PLK1, PLK2, PLK3, PML, PNP, POLA1, PPA1, PPID, PPM1D, PPP1CA, PPP1CC, PPP1R13L, PPP2CA, PPP2R1A, PPP2R2A, PPP2R2B, PPP2R5C, PPP4C,
PRAM1, PRIM1, PRKAA1, PRKAA2, PRKACA, PRKACB, PRKCA, PRKCB, PRKCD, PRKDC, PRKRA, PRMT1, PSMD10, PSMD11, PSME3, PTEN, PTGS2, PTK2, PTTG1, RAB4A, RAD23A, RAD51, RAF1, RASGRF1, RB1,
RB1CC1, RBBP5, RCHY1, RFC1, RNF20, RNF38, RNF40, RPA1, RPL11, RPL23, RPL5, RPS27A, RPS6KA3, RPS7, RRM2, RRM2B, RYBP, S100A2, S100A4, S100A8, S100B, SAE1, SAT1, SCAMP1, SERBP1,
SERPINB9, SERPING1, SERPINH1, SETD2, SETD7, SFN, SHISA5, SIN3A, SIN3B, SIRT1, SMAD2, SMAD3, SMARCA4, SMARCB1, SMARCC1, SMARCD1, SMARCD2, SMG1, SMN1, SMYD2, SNRPN, SNURF, SP1, SP3, SPSB1,
SSTR3, STAT1, STAT6, STK11, STK17A, STK4, STRA13, STUB1, STX5, SULT1E1, SUMO1, SUPT3H, SUPT7L, SYVN1, TADA1, TADA2A, TADA3, TAF1, TAF10, TAF1A, TAF1B, TAF1C, TAF5L, TAF6, TAF9,
TAF9B, TBP, TDG, TEC, TEP1, TFAP2A, TFAP2C, TFDP1, THAP12, THAP8, THRB, TIMP3, TK1, TMSB4X, TOE1, TOP1, TOP2A, TOP2B, TOPORS, TP53, TP53BP1, TP53BP2, TP53INP1, TP53RK, TP53TG1,
TP63, TP73, TRAPPC11, TRIAP1, TRIM3, TRMT11, TRRAP, TSG101, TTK, TTLL5, TXN, UBB, UBC, UBE2A, UBE2I, UBE2K, UBE2N, UBE3A, UCHL1, USP11, USP39, USP7, VDR, VHL, VRK1,
VRK2, WDR33, WDR48, WDR5, WRN, WT1, WWOX, XPO1, XRCC1, XRCC6, XRN1, YBX1, YWHAG, YWHAZ, YY1, ZBTB2, ZBTB7A, ZCCHC10, ZHX1, ZMIZ1, ZMIZ2, ZMYND11, ZNF148, ZNF24, ZNF385A,
ZNF420, ZNF585B, ZNHIT1

Link: http://www.ncbi.nlm.nih.gov/gene/7157
